Synaptic term: postsynaptic specialization
Species: Homo sapiens
Database: SynGO expert annotations, shown on human orthologs
Identifier: GO:0099572
Parent terms: under postsynapse
Child terms with annotated genes: postsynaptic specialization, intracellular component (11); postsynaptic specialization membrane (48); postsynaptic density (349); postsynaptic specialization of symmetric synapse (4)
Further genes annotated only to more specific terms: 403

Genes annotated directly (13):
- DLGAP4 (DLG associated protein 4): (Intact tissue, Antibody, Confocal, Western blot) PMID 15024750
- INSYN2A (inhibitory synaptic factor 2A): (Cultured neurons, Non-neuronal tissue, Over-expression, Confocal, IP + WB/MSMS) PMID 27609886
- PPFIA2 (PPFI scaffold protein A2): (Cultured neurons, Antibody, Electron Microscopy, Wide-field fluorescence) PMID 11931740
- DMD (dystrophin): (Intact tissue, Antibody, Electron Microscopy) PMID 9284362
- PICK1 (protein interacting with PRKCA 1): (Intact tissue, Antibody, Electron Microscopy, Confocal) PMID 19071197
- INSYN1 (inhibitory synaptic factor 1): (Cultured neurons, Non-neuronal tissue, Over-expression, Confocal, IP + WB/MSMS) PMID 27609886
- ARHGEF9 (Cdc42 guanine nucleotide exchange factor 9): (Intact tissue, Antibody, Confocal, Microscopy) PMID 21681748
- RNF34 (ring finger protein 34): (Intact tissue, Cultured neurons, Antibody, Electron Microscopy, Confocal) PMID 25193658
- DLGAP3 (DLG associated protein 3): (Intact tissue, Antibody, Confocal, Western blot, Biochemical fractionation) PMID 15024750
- GLRB (glycine receptor beta): (Cultured neurons, Antibody, Confocal) PMID 22592841
- ERBIN (erbb2 interacting protein): (Intact tissue, Non-neuronal tissue, Over-expression, Antibody, Microscopy, Western blot, Biochemical fractionation, IP + WB/MSMS) PMID 11279080
- LHFPL4 (LHFPL tetraspan subfamily member 4): (Intact tissue, Antibody, Western blot, Biochemical fractionation, IP + WB/MSMS) PMID 28279354
- YWHAZ (tyrosine 3-monooxygenase/tryptophan 5-monooxygenase activation protein zeta): (Intact tissue, Non-neuronal tissue, Over-expression, Antibody, Confocal, Western blot, IP + WB/MSMS, Y2H) PMID 11178869
